PANK1
Homo sapiens, miEAA, miRTarBase mature

microRNAs (61):
- hsa-miR-6845-3p
- hsa-miR-4279
- hsa-miR-6865-3p
- hsa-miR-345-5p
- hsa-miR-15a-5p
- hsa-miR-4427
- hsa-miR-548c-3p
- hsa-miR-7110-3p
- hsa-miR-125a-5p
- hsa-miR-767-5p
- hsa-miR-3185
- hsa-miR-4469
- hsa-miR-3646
- hsa-miR-329-5p
- hsa-miR-2276-5p
- hsa-miR-195-5p
- hsa-miR-3187-3p
- hsa-miR-588
- hsa-miR-15b-5p
- hsa-miR-4732-3p
- hsa-miR-4723-3p
- hsa-miR-4701-5p
- hsa-miR-145-5p
- hsa-miR-2114-5p
- hsa-miR-6857-3p
- hsa-miR-3184-3p
- hsa-miR-3140-5p
- hsa-miR-3183
- hsa-miR-6873-3p
- hsa-miR-101-3p
- hsa-miR-3130-3p
- hsa-miR-16-5p
- hsa-miR-6769b-3p
- hsa-miR-6070
- hsa-miR-125b-5p
- hsa-miR-5195-3p
- hsa-miR-452-3p
- hsa-miR-4748
- hsa-miR-670-5p
- hsa-miR-345-3p
- hsa-miR-3662
- hsa-miR-4464
- hsa-miR-6817-3p
- hsa-miR-4319
- hsa-miR-3927-5p
- hsa-miR-1276
- hsa-miR-642a-5p
- hsa-miR-6855-3p
- hsa-miR-4439
- hsa-miR-6892-3p
- hsa-miR-6749-3p
- hsa-miR-6895-3p
- hsa-miR-4513
- hsa-miR-548s
- hsa-miR-153-5p
- hsa-miR-205-5p
- hsa-miR-144-3p
- hsa-miR-3136-5p
- hsa-miR-2115-5p
- hsa-miR-4435
- hsa-miR-3620-3p
